Organism: Homo sapiens
Source: Gene Ontology annotations
Aspect: cellular component
Evidence codes: IDA direct assay

Genes annotated directly (1):
- SERPINA5 (serpin family A member 5): part of, IDA PMID:2844223

GO term: protein C inhibitor-coagulation factor XI complex
A heterodimeric protein complex that contains protein C inhibitor (SERPINA5) and coagulation factor XI (F11); formation of the complex inhibits the serine protease activity of coagulation factor XI.
Identifier: GO:0097183
Synonyms: PCI-coagulation factor XI complex; plasma serine protease inhibitor-coagulation factor XI complex; protein C inhibitor-F11 complex; serpin A5-coagulation factor XI complex; SERPINA5-coagulation factor XI complex
Parent terms: is a serine protease inhibitor complex
